# NONMMUG027847

Organism: Mus musculus
Source: miEAA, NPInter mature

microRNAs (13):
mmu-miR-130b-3p, mmu-miR-142a-3p, mmu-miR-19a-3p, mmu-miR-19b-3p, mmu-miR-301a-3p, mmu-miR-301b-3p, mmu-miR-328-3p, mmu-miR-6341, mmu-miR-6382, mmu-miR-6389, mmu-miR-6395, mmu-miR-721, mmu-miR-93-5p
